# hsa05220 Chronic myeloid leukemia

Organism: Homo sapiens
Source: miEAA, miRWalk Pathways mature

microRNAs (227):
hsa-let-7a-5p, hsa-let-7b, hsa-let-7b-5p, hsa-let-7c, hsa-let-7c-5p, hsa-let-7d-5p, hsa-let-7e-5p, hsa-let-7f-5p, hsa-let-7g-5p, hsa-miR-1-3p, hsa-miR-100-5p, hsa-miR-101-3p, hsa-miR-103a-3p, hsa-miR-106a-5p, hsa-miR-106b-3p, hsa-miR-106b-5p, hsa-miR-107, hsa-miR-10a-5p, hsa-miR-10b-5p, hsa-miR-122-5p, hsa-miR-1229-3p, hsa-miR-124-3p, hsa-miR-125a-5p, hsa-miR-125b-5p, hsa-miR-126-3p,
hsa-miR-1260b, hsa-miR-128-3p, hsa-miR-1285-3p, hsa-miR-129-1-3p, hsa-miR-129-5p, hsa-miR-1296-5p, hsa-miR-1303, hsa-miR-130a-3p, hsa-miR-130b-3p, hsa-miR-130b-5p, hsa-miR-132-3p, hsa-miR-133a-3p, hsa-miR-135a-5p, hsa-miR-137-3p, hsa-miR-140-5p, hsa-miR-141-3p, hsa-miR-142-3p, hsa-miR-143-3p, hsa-miR-145-5p, hsa-miR-146a-5p, hsa-miR-146b-5p, hsa-miR-147a, hsa-miR-148a-3p, hsa-miR-148b-3p, hsa-miR-149-3p,
hsa-miR-149-5p, hsa-miR-150-5p, hsa-miR-151a-3p, hsa-miR-155-5p, hsa-miR-15a-5p, hsa-miR-15b-5p, hsa-miR-16-1-3p, hsa-miR-16-5p, hsa-miR-17-5p, hsa-miR-181a-5p, hsa-miR-181b-5p, hsa-miR-181c-5p, hsa-miR-181d-5p, hsa-miR-182-5p, hsa-miR-183-5p, hsa-miR-184, hsa-miR-185-5p, hsa-miR-186-5p, hsa-miR-18a-3p, hsa-miR-18a-5p, hsa-miR-18b-5p, hsa-miR-190a-5p, hsa-miR-191-5p, hsa-miR-192-5p, hsa-miR-193b-3p,
hsa-miR-193b-5p, hsa-miR-195-5p, hsa-miR-196a-5p, hsa-miR-197-3p, hsa-miR-199a-3p, hsa-miR-199a-5p, hsa-miR-19a-3p, hsa-miR-19b-1-5p, hsa-miR-19b-3p, hsa-miR-200a-3p, hsa-miR-200b-3p, hsa-miR-200c-3p, hsa-miR-203a-3p, hsa-miR-204-5p, hsa-miR-205-5p, hsa-miR-208a-3p, hsa-miR-208b-3p, hsa-miR-20a-5p, hsa-miR-20b-5p, hsa-miR-21-5p, hsa-miR-210-3p, hsa-miR-212-3p, hsa-miR-214-3p, hsa-miR-215-5p, hsa-miR-217-5p,
hsa-miR-218-5p, hsa-miR-22-3p, hsa-miR-221-3p, hsa-miR-222-3p, hsa-miR-223-3p, hsa-miR-224-5p, hsa-miR-23a-3p, hsa-miR-23b-3p, hsa-miR-24-3p, hsa-miR-25-3p, hsa-miR-26a-5p, hsa-miR-26b-5p, hsa-miR-27a-3p, hsa-miR-28-5p, hsa-miR-296-3p, hsa-miR-296-5p, hsa-miR-298, hsa-miR-299-5p, hsa-miR-29a-3p, hsa-miR-29b-3p, hsa-miR-29c-3p, hsa-miR-301a-3p, hsa-miR-302a-3p, hsa-miR-302b-3p, hsa-miR-302c-3p,
hsa-miR-302d-3p, hsa-miR-30a-3p, hsa-miR-30a-5p, hsa-miR-30b-5p, hsa-miR-30c-5p, hsa-miR-30d-5p, hsa-miR-30e-3p, hsa-miR-30e-5p, hsa-miR-32-5p, hsa-miR-320a-3p, hsa-miR-320b, hsa-miR-324-3p, hsa-miR-324-5p, hsa-miR-330-3p, hsa-miR-330-5p, hsa-miR-331-3p, hsa-miR-335-5p, hsa-miR-338-3p, hsa-miR-342-3p, hsa-miR-345-5p, hsa-miR-346, hsa-miR-34a-5p, hsa-miR-34b-3p, hsa-miR-34b-5p, hsa-miR-34c-5p,
hsa-miR-362-3p, hsa-miR-363-3p, hsa-miR-365a-3p, hsa-miR-372-3p, hsa-miR-373-3p, hsa-miR-374b-5p, hsa-miR-375-3p, hsa-miR-376a-3p, hsa-miR-376a-5p, hsa-miR-376b-3p, hsa-miR-376c-3p, hsa-miR-378a-3p, hsa-miR-378a-5p, hsa-miR-380-5p, hsa-miR-3929, hsa-miR-412-3p, hsa-miR-423-3p, hsa-miR-423-5p, hsa-miR-424-5p, hsa-miR-425-5p, hsa-miR-429, hsa-miR-433-3p, hsa-miR-449a, hsa-miR-449b-5p, hsa-miR-449c-5p,
hsa-miR-451a, hsa-miR-454-3p, hsa-miR-455-3p, hsa-miR-483-3p, hsa-miR-483-5p, hsa-miR-484, hsa-miR-485-5p, hsa-miR-489-3p, hsa-mir-491, hsa-miR-491-5p, hsa-miR-497-5p, hsa-miR-503-5p, hsa-miR-504-5p, hsa-miR-505-5p, hsa-miR-515-3p, hsa-miR-519a-3p, hsa-miR-519b-3p, hsa-miR-519c-3p, hsa-miR-519d-3p, hsa-miR-519e-3p, hsa-miR-520a-3p, hsa-miR-520b-3p, hsa-miR-520h, hsa-miR-572, hsa-miR-590-5p,
hsa-miR-605-5p, hsa-miR-608, hsa-miR-612, hsa-miR-615-3p, hsa-miR-622, hsa-miR-633, hsa-miR-639, hsa-miR-654-3p, hsa-miR-657, hsa-miR-671-5p, hsa-miR-675-5p, hsa-miR-7-5p, hsa-miR-708-5p, hsa-miR-744-5p, hsa-miR-766-3p, hsa-miR-769-5p, hsa-miR-877-3p, hsa-miR-9-5p, hsa-miR-92a-3p, hsa-miR-92b-3p, hsa-miR-93-3p, hsa-miR-93-5p, hsa-miR-940, hsa-miR-942-5p, hsa-miR-96-5p,
hsa-miR-98-5p, hsa-miR-99a-5p
